Set: GOBP_GLYCINE_TRANSPORT
Species: Mus musculus
Database: MSigDB 2026.2.Mm, GO biological process
Description: glycine transport
Exact source: GO:0015816

Members (21):
- Rgs2 (regulator of G-protein signaling 2)
- Rgs4 (regulator of G-protein signaling 4)
- Slc25a38 (solute carrier family 25, member 38)
- Slc32a1 (solute carrier family 32 (GABA vesicular transporter), member 1)
- Slc36a1 (solute carrier family 36 (proton/amino acid symporter), member 1)
- Slc36a2 (solute carrier family 36 (proton/amino acid symporter), member 2)
- Slc36a3 (solute carrier family 36 (proton/amino acid symporter), member 3)
- Slc38a1 (solute carrier family 38, member 1)
- Slc38a2 (solute carrier family 38, member 2)
- Slc38a4 (solute carrier family 38, member 4)
- Slc38a5 (solute carrier family 38, member 5)
- Slc6a14 (solute carrier family 6 (neurotransmitter transporter), member 14)
- Slc6a17 (solute carrier family 6 (neurotransmitter transporter), member 17)
- Slc6a19 (solute carrier family 6 (neurotransmitter transporter), member 19)
- Slc6a20a (solute carrier family 6 (neurotransmitter transporter), member 20A)
- Slc6a20b (solute carrier family 6 (neurotransmitter transporter), member 20B)
- Slc6a5 (solute carrier family 6 (neurotransmitter transporter, glycine), member 5)
- Slc6a7 (solute carrier family 6 (neurotransmitter transporter, L-proline), member 7)
- Slc6a9 (solute carrier family 6 (neurotransmitter transporter, glycine), member 9)
- Slc7a10 (solute carrier family 7 (cationic amino acid transporter, y+ system), member 10)
- Slc7a8 (solute carrier family 7 (cationic amino acid transporter, y+ system), member 8)
